MAZ (MYC associated zinc finger protein)
Homo sapiens, ChEA3 tissue library, adipose

Content: genes co-expressed with the factor in samples of this tissue

Co-expressed genes (300):
SPNS1, MED27, ATG101, ORAI3, FBXL19, ZBTB45, OGFOD2, FAM187A, MBLAC1, CACFD1, PRPF31, U47924.6, RIOX1, MGAT2, KDM8, OVCA2, FKBP4, MANEAL, ARMC5, RAB3A, NBDY, FAM86HP, SLC25A1P5, C6orf47, FSIP1,
POLDIP2, FBXL22, RPS6KB2, CCNQ, CCDC183, RAET1G, GPR162, TMEM102, SORD2P, KCTD11, ABHD16A, MRPL36, BAHD1, SVIL2P, TGFBR3L, TEN1, ALX3, E2F4, ZNF629, CH17-13I23.3, MRPS2, CNIH2, SUV39H1, PPP1R9B, CERS2,
LINC03124, RECQL4, CENPN, FAM86C1P, RP11-27I1.4, ZNRF2P2, ZNF205, MYG1, WDR24, AC093724.2, RHOBTB2, MYADML2, FAM86FP, FADD, TMEM256-PLSCR3, RBM4B, SYNJ2BP-COX16, RP11-89K11.1, SRA1, EXO5, RP11-104G3.2, LIAT1, ALKBH6, ALDH3B1, PLA2G15,
NEURL4, TSTD3P, H1-12P, NOL12, CHMP6, RP11-81A22.5, ATE1OSP, CDIPTOSP, SMIM10L2B, H2BP2, PYY2, RPL23AP53, PHKG2, KCTD14, CDC42EP3, KIF9, TMEM191B, EMG1, RPL23AP65, OS9, PRIM2, RP11-301M17.1, MISFA, FAM110A, LRRC74BNL,
MKRN3, RP11-505K9.4, NAA60, POLR1H, BRD3OS, RP11-111F5.5, STRIP1, MRPS31P4, RP11-96L14.7, CCL27, ZFTA, CHRNA5, SMURF2P1, WASHC2FP, WASHC2EP, RP11-15H20.8, RCN1, ZNF174, SERGEF, CDX1, RPSAP41, RP11-145E5.5, H3-7, NUTF2, RP11-453E17.3,
RP11-10K17.3, RP11-727A23.1, TMEM231, RP11-467J12.4, SRP54-AS1, ERICH6, ZNF57, RP11-195F19.5, NUPR2, RP11-425L10.1, C16orf46, RP11-464D20.2, AC108938.5, AMPD2, SLC50A1, H3P4, NDUFV2P1, VMA12, TCP10L, CSNK2A1, TMEM200C, DDN, CH17-478G19.2, PYY, RP11-55J15.2,
MIPEPP3, GFER, SLX1B, OR7E14P, OR7E38P, RP11-1223D19.1, CSPG4P5, SORD, FTH1P16, RP4-614O4.11, FIGNL2, UCHL3, RP11-834C11.7, TEN1-CDK3, TTLL1, SNX18P26, ZNF883, RNF26, TMEM191C, CCDC192, KCNC2, ENHO, SMIM2, ADSL, HNRNPCP2,
CATSPERZ, AK1, BANP, ST3GAL1P1, RP11-74C1.2, RPL23AP74, AC007389.1, GCSHP3, AC092835.2, METTL1, CH17-270A2.2, MTX1, C20orf204, AC005779.2, HEXA, PTCHD3P1, TDH, PDE4DIPP4, RP11-12A20.4, TMEM61, RPL13AP7, CENPBD1P, AC245100.1, LRRC37A15P, SLX1A,
KCNK4, TOMM40, MDP1, RP11-407P15.1, BEND3P3, RP11-795F19.5, GJA9, AC023908.1, ESRRAP2, RPS10P2, UPK1A, CTXN2, RP11-763B22.3, RP11-23J9.6, EIF6, RP11-274B21.13, FUT4, ANKFN1, CTD-2547E10.6, ALPP, RP11-343C2.9, RP11-307N16.6, PFN1P6, PTMAP5, DMBT1,
RFPL1, EEF1DP2, TMEM238L, RP11-403F21.4, LYPD8, RP11-65N13.6, MIPEP, LINC00674, RP11-475I24.9, RP11-123K3.4, KRT18P34, AC092798.2, GLUD1P3, FSTL5, RAMACL, LHX2, CA7, TSSK1B, RP11-1221G12.2, LY6D, TUBA3D, ENPP7P4, CTD-2666L21.1, KCNJ4, ZBTB45P1,
ANKRD18CP, GLUD1P2, WHR1, EDC4, PFN1P3, UGT2B7, SYT13, DASS-23B5.1, RP11-204M4.2, CSNK1G1, RP11-346J10.2, HNRNPA1P7, RP3-465N24.5, MYL6B, RP11-267J23.4, BMS1P7, LA16C-60H5.7, DUXAP8, DNASE1L2, RP11-404P21.9, KHDRBS2, MRPL42P4, GPR158, XX-FW81066F1.2, SLC25A24P1,
RP3-391O22.3, AC144568.4, INHCAP, RP1-37E16.12, CPLX3, PGBD4P3, RP11-613H2.1, NDP, ZCCHC12, GPR61, RP11-343C2.7, NRN1L, KRTAP5-2, RP11-15B24.3, RP11-193F5.4, RPS21P4, FTH1P8, VPS11, ALPI, AP002884.2, RP11-264F23.1, NT5C1B, SPTLC1P1, GLUD1P6, RNF185
